Organism: Homo sapiens
Source: Rat Genome Database disease ontology annotations
Evidence codes: IAGP association of genotype and phenotype

Genes annotated directly (2):
- CLDN16 (claudin 16): IAGP from ClinVar PMID:25741868
- ETV6 (ETS variant transcription factor 6): IAGP from ClinVar; IAGP from OMIM; IAGP from ClinVar PMID:15806161; 5 more

Disease: Thrombocytopenia 5
An autosomal dominant disorder characterized by a decreased number of platelets and a bleeding tendency. Affected individuals have an increased susceptibility to the development of hematologic malignancies, and possibly to solid neoplasms. (OMIM)
Identifier: DOID:9005805
Synonyms: THC5; THROMBOCYTOPENIA 5 WITH INCREASED SUSCEPTIBILITY TO MALIGNANCY; THROMBOCYTOPENIA, AUTOSOMAL DOMINANT, 5
Parent terms: is a thrombocytopenia
